microRNA: mmu-miR-5619-3p
Species: Mus musculus
Database: DIANA-TarBase v9

Targets supported by HITS-CLIP (20):
- Ahcyl2 (S-adenosylhomocysteine hydrolase-like 2)
- Asxl1 (ASXL transcriptional regulator 1)
- Dip2c (disco interacting protein 2 homolog C)
- Dnajc10 (DnaJ heat shock protein family (Hsp40) member C10)
- Eif3a (eukaryotic translation initiation factor 3, subunit A)
- Fam3c (FAM3 metabolism regulating signaling molecule C)
- Fkbp1a (FK506 binding protein 1a)
- Fosl2 (fos-like antigen 2)
- Inhba (inhibin beta-A)
- Lrrc8b (leucine rich repeat containing 8 family, member B)
- Mad2l1 (MAD2 mitotic arrest deficient-like 1)
- Plag1 (pleiomorphic adenoma gene 1)
- Polr2l (polymerase (RNA) II (DNA directed) polypeptide L)
- Pon2 (paraoxonase 2)
- Rad18 (RAD18 E3 ubiquitin protein ligase)
- Reck (reversion-inducing-cysteine-rich protein with kazal motifs)
- Rnf185 (ring finger protein 185)
- Slc30a7 (solute carrier family 30 (zinc transporter), member 7)
- Wasl (WASP like actin nucleation promoting factor)
- Zfr (zinc finger RNA binding protein)
